# MYBL1 (MYB proto-oncogene like 1)

Organism: Homo sapiens
Source: TransmiR v3, ChIP-seq

Level 1: binding at a predicted promoter (1):
hsa-mir-12136

Level 2: binding at a promoter supported by high-throughput data (2):
- hsa-mir-4485
- hsa-mir-6723
